secretory granule membrane
Homo sapiens, Harmonizome dataset GO Cellular Component Annotations 2015

The lipid bilayer surrounding a secretory granule. (Gene Ontology, GO_0030667)

Link: http://amigo.geneontology.org/amigo/term/GO:0030667
Set type: cellular component

Genes (69):
IFT88 VAMP7 ADAM8 ATP8A1 CD36 SUN1 EXOC3 CD63 FLOT2 ITGB3 BSG VAMP8 RAB37 SLC30A5 DMBT1 SERPINA5 RAB27A CPE CD9 SYCN RAB8A SNCA SCAMP1 CLCA1 SPACA1
CAV1 CA4 VAMP2 RAB3C PLA1A RAB3B LAMP2 ICA1 PCSK4 IZUMO1 RPH3AL TMED2 RAB27B ATP8B3 CUZD1 TMED10 LAMP3 CAV2 RAB3A ZG16 DBH SYT1 SELP RAB3D SYT2
ABCC4 TEX101 SYT9 RAB5A SLC30A8 SRI ANXA7 RND2 SLC11A1 RAB26 SPARC RAB8B PECAM1 TEKT3 ITGA2B ABCA3 SPACA3 ITPR1 VAMP1
